Gastric cancer
Rattus norvegicus, miEAA, KEGG mature

microRNAs (34):
- rno-miR-27a-3p
- rno-miR-30a-5p
- rno-miR-378a-3p
- rno-miR-181a-5p
- rno-miR-27b-3p
- rno-miR-146a-5p
- rno-miR-322-5p
- rno-miR-1-3p
- rno-miR-221-3p
- rno-miR-30c-1-3p
- rno-miR-200a-3p
- rno-miR-99a-5p
- rno-miR-320-3p
- rno-miR-214-3p
- rno-miR-106b-5p
- rno-miR-34a-5p
- rno-miR-290
- rno-miR-15b-5p
- rno-miR-30b-5p
- rno-miR-363-3p
- rno-miR-331-3p
- rno-miR-93-5p
- rno-miR-30c-5p
- rno-miR-19b-3p
- rno-miR-16-5p
- rno-miR-494-3p
- rno-miR-384-5p
- rno-miR-18a-5p
- rno-miR-26b-5p
- rno-miR-29a-3p
- rno-miR-499-5p
- rno-miR-222-3p
- rno-let-7a-5p
- rno-miR-9a-5p
